Organism: Gallus gallus
Source: Gene Ontology annotations
Aspect: biological process
Evidence codes: IEA electronic annotation

Genes annotated directly (1):
- MFSD1 (major facilitator superfamily domain containing 1): involved in, IEA

Further genes annotated to more specific terms (2):
- SLC15A2 (solute carrier family 15 member 2)
- SLC15A4 (solute carrier family 15 member 4)

GO term: dipeptide transmembrane transport
The directed movement of a dipeptide across a membrane by means of some agent such as a transporter or pore. A dipeptide is a combination of two amino acids linked together by a peptide (-CO-NH-) bond.
Identifier: GO:0035442
Synonyms: dipeptide membrane transport
Parent terms: is a oligopeptide transmembrane transport; is a dipeptide transport
Child terms with annotated genes: dipeptide import across plasma membrane (2)
